Relations of Homo sapiens MAGEA12 in curated interaction databases, through Pathway Commons

MAGEA12 interacts with ABI3 (IntAct/BioGRID) [PMID 25416956]; AFG3L2 (BioGRID) [PMID 33961781]; ATF2 (BIND) [PMID 15546613]; C16orf87 (IntAct/BioGRID) [PMID 25416956, 32296183]; CLIP4 (IntAct/BioGRID) [PMID 25416956, 32296183]; CTCF (BIND) [PMID 15669143]; E2F1 (BIND) [PMID 11799066, 11799067]; E2F2 (BIND) [PMID 11799066]; E2F3 (BIND) [PMID 11799066]; E2F4 (BIND) [PMID 11799066, 11799067, 15525513, 15782160]; FASTKD3 (IntAct/BioGRID) [PMID 25416956]; FNDC11 (IntAct/BioGRID) [PMID 25416956, 32296183]; H3-3A (BIND) [PMID 15669143]; H3-3B (BIND) [PMID 15669143]; HELT (IntAct/BioGRID) [PMID 32296183]; HK2 (IntAct/BioGRID) [PMID 25416956]; JUN (BIND) [PMID 15546613]; KANSL1 (IntAct/BioGRID) [PMID 25416956]; KHDC4 (IntAct/BioGRID) [PMID 26871637]; MTFR1L (IntAct/BioGRID) [PMID 25416956, 26871637]; MTFR2 (IntAct/BioGRID) [PMID 25416956]; NANOS2 (IntAct/BioGRID) [PMID 25416956, 31515488, 32296183]; NPPA (IntAct/BioGRID) [PMID 25416956, 32296183]; NTAQ1 (IntAct/BioGRID) [PMID 32296183]; POLL (IntAct/BioGRID) [PMID 25416956, 32296183].
MAGEA12 interacts with POLR2A (BIND) [PMID 15899964]; POU6F2 (IntAct/BioGRID) [PMID 32296183]; RBL1 (BIND) [PMID 11799066]; RBL2 (BIND) [PMID 11799066, 15525513]; RNF4 (BioGRID) [PMID 29180619]; SCMH1 (IntAct/BioGRID) [PMID 25416956]; STAT5A (IntAct/BioGRID/HPRD) [PMID 16189514]; TAF1 (BIND) [PMID 15899964]; TBC1D19 (IntAct/BioGRID) [PMID 25416956]; TCP11L1 (IntAct/BioGRID) [PMID 32296183]; UBE3A (IntAct/BioGRID) [PMID 29426014]; ZNF33B (IntAct/BioGRID) [PMID 25416956].